GO term: plasma membrane copper ion transport
Species: Pseudomonas aeruginosa PAO1
Database: Gene Ontology annotations
Description: The directed movement of copper ions across the plasma membrane.
Identifier: GO:0015679
Synonyms: plasma membrane copper transport
Parent terms: is a copper ion transmembrane transport
Aspect: biological process
Evidence codes: IBA biological aspect of ancestor

Genes annotated directly (1):
- czcB (resistance-nodulation-cell division (RND) divalent metal cation efflux membrane fusion protein CzcB): involved in, IBA
